# single-stranded DNA binding

Organism: Sus scrofa
Source: Gene Ontology annotations
Aspect: molecular function
Evidence codes: IBA biological aspect of ancestor; IEA electronic annotation; IMP mutant phenotype

Binding to single-stranded DNA.

Genes annotated directly (2):
- HMGB2 (high mobility group box 2): enables, IMP PMID:11754747; IEA
- MCM7 (minichromosome maintenance complex component 7): contributes to, IEA | enables, IBA

Genes annotated directly: enables, IEA (44):
- TSN (translin)
- FUBP3 (far upstream element binding protein 3)
- HNRNPA1 (heterogeneous nuclear ribonucleoprotein A1)
- PURA (purine rich element binding protein A)
- RAD18 (RAD18 E3 ubiquitin protein ligase)
- SMC2 (structural maintenance of chromosomes 2)
- FAM111A (FAM111 trypsin like peptidase A)
- POU4F1 (POU class 4 homeobox 1)
- HLTF (helicase like transcription factor)
- SSBP2 (single stranded DNA binding protein 2)
- RPA1 (replication protein A1)
- PURB (purine rich element binding protein B)
- WDR48 (WD repeat domain 48)
- LOC102165761 (heterogeneous nuclear ribonucleoprotein U)
- BLM (BLM RecQ like helicase)
- SSBP4 (single stranded DNA binding protein 4)
- NABP1 (nucleic acid binding protein 1)
- FBH1 (F-box DNA helicase 1)
- SMC4 (structural maintenance of chromosomes 4)
- NABP2 (nucleic acid binding protein 2)
- YBX1 (Y-box binding protein 1)
- SAMHD1 (SAM and HD domain containing deoxynucleoside triphosphate triphosphohydrolase 1)
- IGHMBP2 (immunoglobulin mu DNA binding protein 2)
- RAD51 (RAD51 recombinase)
- STN1 (STN1 subunit of CST complex)
- DHX9 (DExH-box helicase 9)
- HROB (homologous recombination factor with OB-fold)
- SSBP3 (single stranded DNA binding protein 3)
- TREX1 (three prime repair exonuclease 1)
- SPRTN (SprT-like N-terminal domain)
- CRY2 (cryptochrome circadian regulator 2)
- TOP3A (DNA topoisomerase III alpha)
- POLR3C (RNA polymerase III subunit C)
- MMS22L (MMS22 like, DNA repair protein)
- MEIOB (meiosis specific with OB-fold)
- ERCC5 (ERCC excision repair 5, endonuclease)
- LRPPRC (leucine rich pentatricopeptide repeat containing)
- TEN1 (TEN1 subunit of CST complex)
- BRCA2 (BRCA2 DNA repair associated)
- DDX11 (DEAD/H-box helicase 11)
- SUB1 (SUB1 regulator of transcription)
- NEIL3 (nei like DNA glycosylase 3)
- REXO4 (REX4 homolog, 3'-5' exonuclease)
- FIRRM (FIGNL1 interacting regulator of recombination and mitosis)

Genes annotated directly: enables, IBA; IEA (8):
LONP1, ERCC1, RNF138, RFFL, PCBP1, RAD51AP1, DMC1, RPA3

Genes annotated directly: enables, IEA; IBA (7):
CTC1, ERCC4, HMCES, MCM10, RADX, SSBP1, TWNK

Genes annotated directly: contributes to, IEA (6):
- IGHM
- JCHAIN (joining chain of multimeric IgA and IgM)
- MLH1 (mutL homolog 1)
- MSH2 (mutS homolog 2)
- MSH3 (mutS homolog 3)
- PMS2 (PMS1 homolog 2, mismatch repair system component)

Genes annotated directly: enables, IBA (12):
- APTX (aprataxin)
- CDC45 (cell division cycle 45)
- MCM3 (minichromosome maintenance complex component 3)
- MCM5 (minichromosome maintenance complex component 5)
- MCM8 (minichromosome maintenance 8 homologous recombination repair factor)
- PCBP2 (poly(rC) binding protein 2)
- POLA1 (DNA polymerase alpha 1, catalytic subunit)
- RPA2 (replication protein A2)
- SHOC1 (shortage in chiasmata 1)
- SMC5 (structural maintenance of chromosomes 5)
- SMC6 (structural maintenance of chromosomes 6)
- SWSAP1 (SWIM-type zinc finger 7 associated protein 1)

Further genes annotated to more specific terms (16):
- A0A8W4FCQ0
- A0A8W4FHW6
- A0A8W4FJN0
- A0A8W4FPE7
- F1SA35
- POT1 (protection of telomeres 1)
- RAD50 (RAD50 double strand break repair protein)
- RAD54L (RAD54 like)
- RECQL (RecQ like helicase)
- RECQL4 (RecQ like helicase 4)
- SMARCAL1 (SWI/SNF related, matrix associated, actin dependent regulator of chromatin, subfamily a like 1)
- TERF1 (telomeric repeat binding factor 1)
- TERF2 (telomeric repeat binding factor 2)
- TERF2IP (TERF2 interacting protein)
- TP53 (tumor protein p53)
- ZRANB3 (zinc finger RANBP2-type containing 3)

Identifier: GO:0003697
Synonyms: ssDNA binding
Parent terms: is a DNA binding
Child terms with annotated genes: sequence-specific single stranded DNA binding (16); DNA/DNA annealing activity (7); G-rich single-stranded DNA binding (1)
